Organism: Homo sapiens
Source: Harmonizome dataset PFOCR Pathway Figure Associations 2024
Set type: pathway
Association: protein-pathway associations extracted from figures in published literature
Measurement: association by literature curation

Genes (7):
- CD19 (CD19 molecule)
- EBF1 (EBF transcription factor 1)
- IL7R (interleukin 7 receptor)
- JAK1 (Janus kinase 1)
- JAK2 (Janus kinase 2)
- PAX5 (paired box 5)
- PREB (prolactin regulatory element binding)

Gene list: PMC3200079__F3
Homeostatic and leukemic expression of receptors, signaling proteins, and transcription factors along the B cell pathway (Pathway Figure Optical Character Recognition, )
Study: PMC3200079
Link: https://pfocr.wikipathways.org/figures/PMC3200079__F3.html
